Organism: Homo sapiens
Source: Harmonizome dataset GeneRIF Biological Term Annotations
Set type: biological term
Association: gene-biological term associations from literature-supported statements describing functions of genes
Measurement: association by literature curation

Genes (7):
- SCGB1A1 (secretoglobin family 1A member 1)
- EGFR (epidermal growth factor receptor)
- CCND1 (cyclin D1)
- SERPINB4 (serpin family B member 4)
- SERPINB3 (serpin family B member 3)
- AFP (alpha fetoprotein)
- CDH1 (cadherin 1)

Set: scca
